Transcription factor: SALL1 (spalt like transcription factor 1)
Species: Homo sapiens
Database: ChEA3 tissue library, osteoblast
Content: genes co-expressed with the factor in samples of this tissue

Co-expressed genes (299):
FOXF1, TBX4, TBX5, TCIM, SOCS1, COL7A1, F10, OLFM4, RP11-78F17.3, SNX19P2, CHRM2, TBX3, TWIST2, FOXF2, MEIS1, ISL2, S1PR3, CFAP126, LYPD3, ANO4, EIF4BP2, CTD-2545G14.7, SIM1, ACVRL1, ALDH1A1,
CEBPB, PCDH8, SOD3, HLA-H, PSG9, MASP1, CNNM1, SFRP1, OAF, CPXM2, AC018738.2, HOXD12, LINC02572, TNFSF13B, DAB1, HOXC13, ECE1, IRAK3, MAB21L1, RAB3D, CLIC6, DKK1, SHC3, RIPOR3, EPHB6,
SYPL2, ZNF519P3, ADCY3, CHKB-CPT1B, ADM, AC114755.3, NYNRIN, PLEKHA6, BRINP2, RPL3P2, ISL1, OSR2, ADH1B, SERPINH1P1, ARID3A, CRABP1, CLDN7, GRAMD1A, RP3-509I19.1, ACKR4, SHOX2, TNFAIP2, OTULINL, RPL36A-HNRNPH2, IRS2,
PRKG2, RGL3, RASL11A, HOXD13, CIMAP1B, CD79B, STRA6, TERT, ADAM33, BHLHE22, TLE1, GRK5, LMTK3, PDZK1IP1, PISD, PRIMA1, ZNF703, GPRC5B, PGM5P4, PTK2B, AC234582.2, MGAT1, SERINC2, SLC10A6, FBLN2,
C1QTNF1, CYP7B1, LDB1, CYP19A1, WNT2, HCG4P11, APCDD1, C3, SOD2, GLDN, TTTY25P, SAA2-SAA4, IRF2BPL, JAK3, OR7E4P, APOD, STAT5B, HSD11B1, EDNRB, RP11-1035H13.3, CHRDL1, MAGEC2, ADH1A, GPR153, REXO1L2P,
LGALS9, GLRXP3, PCDH8P1, PRR5, PRSS59P, BATF2, ADGRA2, CEBPD, ATXN7L2, GJD3, NYAP1, FBLN1, SLC39A8, TBKBP1, XPC, NIPAL4, PGM5, SLC26A6, EEF1A1P10, TRANK1, UNC93B2, RP13-88F20.1, RASL11B, SECTM1, CTA-351J1.1,
MYLKP1, SAA2, RP1-4G17.5, CHST7, GRIN2D, OR13C2, HOXC12, TNIP2, HPSE2, SIRPAP1, SORBS1, TNFSF12, TYMP, CNN2P1, CTD-2576F9.1, ZNF536, ROM1, TDRD10, XXBAC-BPG246D15.9, IL15RA, HOXC11, CDC42EP4, POU2AF3, GLUL, S1PR2,
SNCAIP, IRX1, SIX5, ADGRD1, RASL12, HSPB3, RP11-589F5.4, SHOX, RP11-461G12.2, PSG10P, GRTP1, CLU, ATP5F1EP2, RP11-169K16.8, CTD-2410N18.5, OBSL1, ARHGEF25, ADRA1B, POR, DPT, CAMK2N1, MBL1P, AC069368.3, CDC20P1, CLDN23,
CSF1, TBX2, AGTRAP, ATP6V0CP3, POM121L7P, EHD3, RP11-15E1.6, FYB1, RP11-111F16.2, NAMPTP1, CD1D, STOM, MARCHF10, CP, RGCC, KRT38, RSPO4, IRX2-DT, OPRL1, TRHDE, PITX1, RARRES1, RP11-44N12.4, PIM3, CPSF1,
AGRN, POM121L1P, ZNF775, C1R, SUCLA2P1, CSF3, TAPBP, SAFB2, RBMS1P1, ZBTB16, FAM167B, RGS2, TNFSF14, OR7D4, YPEL4, CAPN3, ZFP36, PGS1, CLUHP1, CTD-2230M5.3, DEFB129, KRTAP13-6P, MED15P4, NDUFA5P8, RP11-715L17.1,
RPL7AP12, TIMM17BP1, TRIM51DP, GPX1P2, POM121L3P, C1RL, CD7, TSPOAP1, OBSCN, CH17-478G19.2, TWIST1, IL4I1, STK24P1, SERPING1, HLA-C, ZC3H4, CRTC1, SSTR1, PTCH1, NDN, PSG3, FAM162B, CSPG4P5, KRT8P48, RBPMS,
OSBPL5, TPRA1, RP11-396M11.1, MAOA, KCNIP2, WASH7P, TMEM79, CIDEB, SHROOM3, ECEL1P2, EIF4A2P3, PSG4, MTATP6P13, PBX2, CYP24A1, PKD1L2, BMF, TRABD2A, GGTLC2, RPL39P5, ASTN1, TMEM259, GRIA1, HNRNPA1P69
